# gamma-glutamyl-peptidase activity

Organism: Arabidopsis thaliana
Source: Gene Ontology annotations
Aspect: molecular function
Evidence codes: IBA biological aspect of ancestor; IDA direct assay; IEA electronic annotation

Catalysis of the cleavage of a gamma-linked glutamate bond.

Genes annotated directly (4):
- GGH1 (gamma-glutamyl hydrolase 1): enables, IEA; IBA
- GGH2 (gamma-glutamyl hydrolase 2): enables, IEA; IBA
- GGH3 (gamma-glutamyl hydrolase 3): enables, IEA; IBA
- GGP1 (Class I glutamine amidotransferase-like superfamily protein): enables, IDA PMID:19483696

Identifier: GO:0034722
Parent terms: is a cysteine-type peptidase activity; is a omega peptidase activity
